S-adenosylmethionine-dependent methyltransferase activity
Candida tropicalis MYA-3404, Gene Ontology annotations

Catalysis of the transfer of a methyl group from S-adenosyl-L-methionine to a substrate.

Identifier: GO:0008757
Synonyms: S-adenosyl methionine-dependent methyltransferase activity; SAM-dependent methyltransferase activity
Parent terms: is a methyltransferase activity
Child terms with annotated genes: sterol 24-C-methyltransferase activity (1); phosphatidylethanolamine N-methyltransferase activity (1); protein C-terminal S-isoprenylcysteine carboxyl O-methyltransferase activity (2); uroporphyrin-III C-methyltransferase activity (1); mRNA methyltransferase activity (1); rRNA methyltransferase activity (2); S-adenosylmethionine-homocysteine S-methyltransferase activity (1); arginine N-methyltransferase activity (2); lysine N-methyltransferase activity (3); tRNA (guanine) methyltransferase activity (1); tRNA (cytidine) methyltransferase activity (1); tRNA (uracil(54)-C5)-methyltransferase activity, S-adenosyl methionine-dependent (2)
Aspect: molecular function
Evidence codes: IEA electronic annotation

Genes annotated directly (3):
- CRG1 (Crg1p): enables, IEA
- CTRG_00381 (rRNA (cytosine-C5-)-methyltransferase): enables, IEA
- TRM12 (Trm12p): enables, IEA

Further genes annotated to more specific terms (18):
CTRG_00433, ABD1, SET2, SET1, HMT1, CTRG_02977, DOT1, DIM1, ERG6, RMT2, CTRG_02976, MET1, CTRG_01418, CTRG_00396, TRM2, CHO2, CTRG_00733, SAM4
